Vsx1
Mus musculus, miEAA, miRTarBase mature

microRNAs (6):
mmu-miR-3470b, mmu-miR-216a-5p, mmu-miR-326-3p, mmu-miR-5101, mmu-miR-330-5p, mmu-miR-216b-5p
